Organism: Homo sapiens
Source: KEA3, HIPPIE library
Content: binding partners from HIPPIE

Interacting proteins (19):
- ADRB2 (adrenoceptor beta 2)
- ADRB3 (adrenoceptor beta 3)
- CCR1 (C-C motif chemokine receptor 1)
- CCR10 (C-C motif chemokine receptor 10)
- CCR2 (C-C motif chemokine receptor 2)
- CCR3 (C-C motif chemokine receptor 3)
- CCR4 (C-C motif chemokine receptor 4)
- CCR7 (C-C motif chemokine receptor 7)
- CCR8 (C-C motif chemokine receptor 8)
- CCR9 (C-C motif chemokine receptor 9)
- CX3CR1 (C-X3-C motif chemokine receptor 1)
- CXCR4 (C-X-C motif chemokine receptor 4)
- CXCR6 (C-X-C motif chemokine receptor 6)
- F2R (coagulation factor II thrombin receptor)
- HSP90AA1 (heat shock protein 90 alpha family class A member 1)
- HSP90AB1 (heat shock protein 90 alpha family class B member 1)
- NEDD4 (NEDD4 E3 ubiquitin protein ligase)
- PDE6D (phosphodiesterase 6D)
- PRKAR2A (protein kinase cAMP-dependent type II regulatory subunit alpha)

Kinase: GRK7 (G protein-coupled receptor kinase 7)
